cellular detoxification of aldehyde
Rattus norvegicus, Gene Ontology annotations

Any process carried out at the cellular level that reduces or removes the toxicity of an aldehyde. These may include transport of aldehydes away from sensitive areas and to compartments or complexes whose purpose is sequestration of the toxic substance.

Identifier: GO:0110095
Parent terms: is a cellular detoxification; part of cellular response to aldehyde
Child terms with annotated genes: formaldehyde catabolic process (3); cellular detoxification of methylglyoxal (6)
Aspect: biological process
Evidence codes: IBA biological aspect of ancestor; IDA direct assay; IEA electronic annotation; IMP mutant phenotype; ISO sequence orthology; ISS sequence or structural similarity

Genes annotated directly (10):
- Akr1a1 (aldo-keto reductase family 1 member A1): involved in, IDA PMID:25152401; IEA; ISO
- Akr1b10 (aldo-keto reductase family 1 member B10): involved in, ISO
- Akr1b15 (aldo-keto reductase family 1 member B15): involved in, ISO
- Aldh1a1 (aldehyde dehydrogenase 1 family, member A1): involved in, IMP PMID:15623782; IEA; ISO
- Aldh1b1 (aldehyde dehydrogenase 1 family, member B1): involved in, IEA
- Aldh2 (aldehyde dehydrogenase 2 family member): involved in, IMP PMID:29589772; IBA; IEA; ISO
- Aldh3a1 (aldehyde dehydrogenase 3 family, member A1): involved in, ISS; ISO
- Park7 (Parkinsonism associated deglycase): involved in, ISS; ISO
- Rdh11 (retinol dehydrogenase 11): involved in, ISO
- Rdh12 (retinol dehydrogenase 12): involved in, IEA; ISO

Further genes annotated to more specific terms (8):
Gatd1, Hagh, ENSRNOG00000069013, Adh4, Esd, Pnkd, Adh5, Haghl
